Organism: Macaca mulatta
Source: Gene Ontology annotations
Aspect: biological process
Evidence codes: IEA electronic annotation

Genes annotated directly (2):
- ACE2 (angiotensin converting enzyme 2): involved in, IEA
- CLTRN (collectrin, amino acid transport regulator): involved in, IEA

GO term: positive regulation of L-proline import across plasma membrane
Any process that activates or increases the frequency, rate or extent of L-proline import across plasma membrane.
Identifier: GO:1905737
Parent terms: is a positive regulation of proline import across plasma membrane; is a regulation of L-proline import across plasma membrane
Regulates: positively regulates L-proline import across plasma membrane
